Gene list: HP_BROAD_PALM
Species: Homo sapiens
Database: MSigDB 2026.2.Hs, Human Phenotype Ontology
Description: Broad palm. For children from birth to 4 years of age the palm width is more than 2 SD above the mean; for children from 4 to 16 years of age the palm width is above the 95th centile; or, the width of the palm appears disproportionately wide for the length. [https://orcid.org/0000-0002-0736-9199, PMID:19125433]
Exact source: HP:0001169

Members (35):
- ADAMTS10 (ADAM metallopeptidase with thrombospondin type 1 motif 10)
- AIFM1 (apoptosis inducing factor mitochondria associated 1)
- ASXL1 (ASXL transcriptional regulator 1)
- B3GLCT (beta 3-glucosyltransferase)
- BCOR (BCL6 corepressor)
- COL2A1 (collagen type II alpha 1 chain)
- CTCF (CCCTC-binding factor)
- DDR2 (discoidin domain receptor tyrosine kinase 2)
- DHX30 (DExH-box helicase 30)
- DLG5 (discs large MAGUK scaffold protein 5)
- DYM (dymeclin)
- DYNC1H1 (dynein cytoplasmic 1 heavy chain 1)
- FBN1 (fibrillin 1)
- FGD1 (FYVE, RhoGEF and PH domain containing 1)
- FGFR1 (fibroblast growth factor receptor 1)
- FHL1 (four and a half LIM domains 1)
- GNS (glucosamine (N-acetyl)-6-sulfatase)
- GPC3 (glypican 3)
- IFT80 (intraflagellar transport 80)
- IHH (Indian hedgehog signaling molecule)
- KDM6B (lysine demethylase 6B)
- LBR (lamin B receptor)
- PIGA (phosphatidylinositol glycan anchor biosynthesis class A)
- PIK3CA (phosphatidylinositol-4,5-bisphosphate 3-kinase catalytic subunit alpha)
- PPP2R3C (protein phosphatase 2 regulatory subunit B''gamma)
- PRKAR1A (protein kinase cAMP-dependent type I regulatory subunit alpha)
- PTH1R (parathyroid hormone 1 receptor)
- RAI1 (retinoic acid induced 1)
- RPS6KA3 (ribosomal protein S6 kinase A3)
- SLC35C1 (solute carrier family 35 member C1)
- SPECC1L (sperm antigen with calponin homology and coiled-coil domains 1 like)
- SRRM2 (serine/arginine repetitive matrix 2)
- TBL1XR1 (TBL1X/Y related 1)
- TOMM7 (translocase of outer mitochondrial membrane 7)
- TONSL (tonsoku like, DNA repair protein)
